# Chilblain lupus

Organism: Mus musculus
Source: Alliance of Genome Resources disease annotations
Evidence codes: IEA electronic annotation

A cutaneous form of systemic lupus erythermatosus that is characterized by painful nodular skin lesions precipitated by variation in temperatures, has material basis in autosomal dominant inheritance of mutation in the TREX1 gene.

Associated genes (2):
- Samhd1 (SAM domain and HD domain, 1): implicated via orthology, IEA based on SAMHD1 (Hsa)
- Trex1 (three prime repair exonuclease 1): implicated via orthology, IEA based on TREX1 (Hsa)

Identifier: DOID:0060386
Synonyms: Chilblain lupus erythematosus
Parent terms: is a cutaneous lupus erythematosus
